Gene set: NCIH650
Species: Homo sapiens
Database: Harmonizome dataset CCLE Cell Line Gene CNV Profiles
Description: disease: bronchioalveolar carci- noma; non-small cell lung cancer (lung primary) (Cell Line Ontology, CLO_0008101)
Set type: cell line
Association: gene-cell line associations by copy number variation of gene across cell lines
Measurement: copy number variation by microarray

High copy number (1584):
CARMN, CSNK1A1, MIR143, MIR145, OSER1-DT, JPH2, OSER1, FITM2, GDAP1L1, LINC01252, LINC00987, PZP2P, PZP, DDX12P, LOC642846, PHC1, M6PR, RIMKLB, KLRG1, A2M-AS1, A2M, LINC00612, SH3BGRL2, MPHOSPH9, CDK2AP1,
KIF21A, MTRFR, ABCD2, REDIC1, LOC100507091, PRB3, PRB4, SNRNP35, RILPL1, MIR3908, TMED2, DDX55, BARX2, NANOG, NANOGNB, CD163, CLEC4C, DPPA3, APOBEC1, GDF3, ZNF705A, FOXJ2, C3AR1, CLEC4A, POU5F1P3,
CD163L1, NECAP1, ACSM4, TAS2R31, CLEC6A, FAM66C, COX5B, PIK3IP1, PATZ1, L3MBTL1, SGK2, IFT52, SRSF6, GTSF1L, TMEM131, MYBL2, EIF2B1, CLSTN3, PEX5, SLC2A13, CLEC4E, CLEC4D, AICDA, MFAP5, A2ML1,
TOX2, PITPNM2, MIR4304, ARL6IP4, OGFOD2, ABCB9, RILPL2, KMT5A, SBNO1, RSRC2, HCAR3, HCAR1, HCAR2, KNTC1, CLIP1-AS1, ZCCHC8, CLIP1, ALG10B, UQCR10, CABP7, MIR3200, MIR3928, SMTN, SELENOM, PLA2G3,
INPP5J, RNF185, TGIF2LX, KLRD1, GABARAPL1, OLR1, MAGOHB, KLRC1, TAS2R20, TAS2R50, PRH1, TAS2R13, PRR4, TAS2R10, TAS2R9, KLRA1P, PRH2, TAS2R14, TAS2R19, NF2, LINC00937, TUG1, TAS2R8, TAS2R7, YBX3,
TRIM31, TRIM40, TRIM10, TRIM15, TRIM26, HLA-L, RNF39, POLR1H, PPP1R11, HCG9, HLA-J, POLR1HASP, GTF2H3, CLEC1B, CD69, CLEC1A, CLEC9A, CLEC7A, CLEC2A, CLEC2B, CLEC12B, CLEC12A, KLRF2, KLRF1, CLECL1,
CLEC2D, STYK1, TAS2R30, EMB, MANSC1, LOH12CR2, BCL2L14, LRP6, KLRC4, LRRK2, MORC2-AS1, MORC2, GUCY1A2, LOC728613, SLC35E4, SEC14L6, TCN2, PES1, KLRB1, LOC374443, DUSP18, GAL3ST1, SEC14L4, SDC4P, SEC14L3,
SEC14L2, RNF215, VPS37B, MTFP1, HIP1R, DENR, CCDC62, SDHAP3, ZMAT5, ASCC2, PRB2, ETV6, SFTA2, VARS2, MIR4640, DDR1, GTF2H4, TMEM52B, HCG18, HCG17, TAS2R46, CCDC157, KIAA1656, CASTOR1, TBC1D10A,
OSM, LIF, HORMAD2, LOC100652999, ATF7, OR12D2, OR11A1, OR12D3, OR10C1, OR14J1, OR5V1, OR2H1, MAS1L, TRIM27, LOC401242, LOC100129636, ZNF311, OR2W1, OR2B3, OR2J3, MTMR3, GABBR1, HLA-F, MOG, ZFP57,
PARP8, UBD, HLA-F-AS1, IFITM4P, HLA-G, SNORD32B, OR2H2, LINC01015, LOC554223, HCG4, SLC6A3, LPCAT1, LIMK2, MDC1, NRM, PPP1R18, TUBB, PRB1, FLOT1, IER3, RPP21, TRIM39-RPP21, TRIM39, SYCE1L, TAS2R42,
SF3A1, NPFF, OR2J2, HSD17B1, PSMC3IP, COASY, MLX, KLRK1, KLRC4-KLRK1, SQOR, BORCS5, PELO, LOC643486, C6orf136, DHX16, MIR877, ATAT1, HLA-E, ABCF1, PPP1R10, GNL1, MRPS18B, PRR3, RETREG3, REXO2,
NXPE4, NXPE1, SLC2A3, SLC2A14, SP1, PCBP2, AMHR2, PRR13, MAP3K12, TARBP2, OSBP2, NAGLU, RBM7, LOC257396, MOCS2, KLRC3, ITGA1, NUDT7, ADAMTS18, CPNE8, NXPE2, ANKRD36B, CNTN1, MIR5010, C2orf92,
ZAP70, ACTR1B, ITGA2, CCDC73, NNMT, C11orf71, TAF9B, MIR548M, TENT5D, HLA-H, MIAT, SCML2, SCML1, BEND2, RAI2, CLEC3A, EIF1AX, RPS6KA3, SCARNA9L, VEGFD, ASB11, PIGA, ASB9, CA5B, INE2,
AP1S2, ZRSR2, BMX, CLTRN, ACE2, MIR548J, SLC22A6, TBX22, ATP6V0A1, TBCEL, HTR3A, PRRG4, QSER1, SNHG1, CHRM1, SNORD30, SNORD31, SLC3A2, SNORD22, SNORD25, SNORD27, SNORD26, SNORD29, SNORD28, CRYBA4,
USP2-AS1, THY1, C1QTNF5, RNF26, MFRP, USP2, MCAM, ZBTB16, NECTIN1, VAT1L, CYSLTR1, GPR174, P2RY10, ITM2A, LPAR4, MIR4328, RTL3, PGK1, ECEL1, ALPI, BID, BCL2L13, PDHA1, SH3KBP1, PHKA2-AS1,
RS1, PHKA2, CDKL5, PPEF1, ADGRG2, BCLAF3, LOC729609, MIR23C, MAP7D2, GRPR, APOA5, SNORD92, STX5, SLC22A8, SLC22A24, TMEM121B, MAGT1, ATP7A, PGAM4, COX7B, HDHD5, SRRD, HDHD5-AS1, HPS4, TFIP11,
ADA2, CECR3, IL17RA, TPST2, TMPRSS5, CLDN25, ZW10, HTR3B, ASPHD2, DEPDC7, NXF1, TMPRSS13, FXYD6, FXYD2, FXYD6-FXYD2, WDR74, SNORD53, ATP6V1E1, FAM90A1, FAM86FP, MAP3K15, USP28, NLRX1, ABCG4, NHERF4,
DRC12, VPS11, HMBS, H2AX, C2CD2L, HINFP, DPAGT1, HYOU1, SLC37A4, MIR4492, CBL, UPK2, CXCR5, BCL9L, CEP164, BACE1-AS, BACE1, TAGLN, PCSK7, LOC100652768, RNF214, SIDT2, SIK3-IT1, APOA4, APOC3,
APOA1, MIR3198-1, REPS2, TRIM49, CA5BP1, BUD13, ZPR1, GAB4, CRYBB1, CECR2, TMEM179B, TMEM223, TAF6L, POLR2G, MON1B, ATRX, TRIM29, MIR3656, TRAPPC4, RPS25, RPL23AP64, CSTF3-DT, CECR7, TREH, DDX6,
PHLDB1, LOC100128531, CRYBB2, MAGEE1, DSCAML1, HSFY1P1, CPXCR1, MIR4768, LHFPL7, PLET1, PTS, TEX12, IL18, SDHD, TIMM8B, BCO2, FDXACB1, CFAP68, FGF16, EFCAB9, UBTD2, SH3PXD2B, MIR4301, ANKK1, DRD2,
TTC12, NCAM1-AS1, GRIK4, TOP1P2, PIWIL3, TECTA, TCP11L1, LINC00294, CSTF3, MAGEE2, TTC3P1, LINC00900, RLIM, SLC22A25, CRYBB3, IFT46, ARCN1, FAM133A, NAP1L3, GRK3, HMGN5, BRWD3, SH3BGRL, MPZL3, MPZL2,
SCN2B, JAML, RBBP7, CD3E, SCN4B, CD3D, SLC22A10, KIAA1671, NHS, SNRPD3, LRRC75B, PIH1D2, DLAT, NKAPD1, SGSM1, CRYAB, C11orf52, DIXDC1, HSPB2-C11orf52, HSPB2, UBE4A, CD3G, ATP5MG, MIR3912, NPM1,
GABRP, LINC01366, MIR378E, C5orf58, ADGRF4, OPN5, FOXI1, LCP2, TLCD5, POU2F3, LOC649133, MIR585, CNTN4-AS2, RPL26L1, LOC100268168, ERGIC1, POU2AF2, FDX1, SNORA74B, ATP6V0E1, BNIP1, CREBRF, NKX2-5, STC2, NCAM1,
LOC285593, GGT1, CDX4, NAP1L2, NAP1L6P, GRB14, SLC22A9, XIST, MIR374A, MIR374B, MIR421, MIR374C, ZCCHC13, MIR545, ALPG, PBDC1, WDR43, TMPRSS4, POM121L10P, IL10RA, BCRP3, DIAPH2, RHAG, PGK2, CRISP3,
CRISP2, PEX26, LONRF2, RPS26P11, TXLNG, PTCHD4, CADM1, PAFAH1B2, MIR34C, MIR34B, BTG4, GUCD1, MICAL3, MIR548AX, S100G, PABPC1L2B, LOC100131626, KCNMB1, TLX3, SPDL1, FGF18, KLHL4, LOC100132078, DUSP1, OAF,
NEURL1B, BOD1, CENATAC, ARHGAP20, RPA4, PABPC1L2A, MAP2K4P1, SNORA70F, ALG9, POU2AF1, MIR4491, PPP2R1B, SLC16A2, JPX, ECEL1P2, CCT8L2, LAYN, HOATZ, TPTEP1, ADGRF2P, SMIM35, C6orf141, TUBA8, FOXR1, XKR3,
CTPS2, CNTN4, TTC36, TMEM25, MIR218-2, PLAAT5, SIK3, MIR648, HLA-DRB5, SEZ6L, FLJ41941, KLRC2, RPS6KA6, RANBP17, FLJ44635, PIN4, ERCC6L, RTL5, GLYATL3, NALF2, SLC25A18, DEFB114, DEFB113, LGALS12, PLAAT4,
PLAAT2, DEFB133, CRISP1, ABCB7, ARHGEF12, FTX, NEXMIF, SIK2, HLA-DRB1, FBXW11, ZDHHC15, FLJ16171, PLAAT3, OR8B4, LOC643923, NSG2, C5orf47, CPEB4, MIF, MIF-AS1, UPB1, DEFB112, DEFB110, ZC3H12C, RARS1,
FBLL1, MIR103A1, MIR103B1, PANK3, CHM, RDX, C11orf87, HLA-DRB6, WWC1, PIR, PIR-FIGF, CYLC1, POU3F4, POGLUT3, RPS4X, ACAT1, TRMT112, CCDC88B, PRDX5, CUL5, PJA1, MIR100, MIRLET7A2, MIR1237, RPS6KA4,
OR8D4, ADORA2A, OR6X1, OR4D5, OR6T1, REG1B, ADORA2A-AS1, DDX10, ZFTA, OR6M1, TMEM225, REG3G, OR10S1, OR8B2, OR8B3, MIR4634, OR8D2, MSX2, OR10G7, OR10G4, OR10G9, OR10G8, ELMOD1, GNA14, ANKRD62P1-PARP4P3,
OR8G5, OR8G1, TSIX, OR8D1, KCNIP1, OR8B8, DRD1, SFXN1, HRH2, GCNA, CXCR3, OGT, INGX, SYAP1, SLN, TRIM64, ALKBH8, MIR384, C11ORF48, CSKMT, UQCC3, UBXN1, SNORA57, GGT5, SUSD2,
TAMALIN, ATG101, ACVR1B, NR4A1, POM121L9P, VWA5A, CNTN6, CITED1, PHKA1, HDX, SPINDOC, RTN3, NPAT, CPLX2, POM121L1P, GGTLC2, KCNK4, CATSPERZ, ESRRA, GPR137, TEX11, P2RY4, AWAT1, GDPD2, DLG3,
PDZD11, POU2AF3, NLGN3, FOXO4, SNX12, IL2RG, MED12, CXorf65, FYRD1, PANX3, COLCA1, ATM, TRPT1, PRAME, BLID, FERMT3, SLC2A11, DERL3, KMT2A, EXPH5, SPA17, SIAE, SPMIP9, EIF2AK3, RAB39A,
LOC100132741, LINC00891, TAF1, NONO, ITGB1BP2, GJB1, ZMYM3, C22orf15, VPREB3, ZNF70, CHCHD10, CABIN1, LRRN4CL, KRT80, INTS5, GANAB, KDM3A, B3GAT3, EEF1G, ROM1, TUT1, UNC50, COA5, MGAT4A, MTA2,
EML3, GNG3, MAFB, LOC1720, HDAC8, CBLIF, OR8B12, MIR125B1, MIR100HG, OR4D11, OR4D9, NHSL2, OR4D10, TXNDC9, SCGB1D1, SCGB2A1, ATL3, MIR4493, OR8A1, FOXI3, BSX, LOC341056, HSPA8, PPP1R14B, BAD,
PLCB3, CLMP, FLRT1, ARR3, KIF4A, RAB41, EFNB1, NUDT22, VEGFB, DNAJC4, FKBP2, CHMP3, LOC648691, SLC22A12, SLC22A11, REG1A, CNGA3, INPP4A, STIP1, GRAMD1B, MMUT, INCENP, COBLL1, C11orf91, CD59,
RASGRP2, TENM2, CHIC1, TMEM138, CYB561A3, TKFC, DDB1, LOC90784, MS4A8, TMEM216, CPSF7, ZNF280A, ZNF280B, RPIA, ANKRD36BP2, LOC339568, BSCL2, SMARCB1, OR5A2, OR5AN1, MIR4436A, LINC02874, MMP11, C2orf15, LIPT1,
MITD1, MRPL30, MIR4779, MRPL35, KRT73, CRACDL, OR5A1, RGL4, ARL10, KIAA1191, CLTB, HIGD2A, NOP16, TSGA10, OR4D6, LRRTM1, HYLS1, PUS3, DDX25, MRPL16, SNORD94, PATE4, TCN1, STT3A, MS4A2,
OOSP2, MS4A3, ACRV1, PATE1, PATE2, EI24, CHEK1, THNSL2, OR10V2P, C11orf65, FEZ1, PATE3, SACK1D, SCGB1D4, MS4A10, MS4A15, MIR1468, PPP1R16B, LAS1L, FRMD8P1, ZC3H12B, SCGB1D2, SLC7A3, JHY, RNF103,
MARK2, RCOR2, OR8G2P, CDON, SLC32A1, ACTR5, SCN3B, MIR548AE2, ZNF202, FBXO3, UBASH3B, SORL1, MIR4264, CD8A, AFF3, CD8B, YIPF6, LOC202181, STX3, MS4A6E, MS4A7, MS4A14, LINC00301, MS4A5, MS4A12,
MS4A13, OR10V1, MS4A1, ASB12, AMER1, INSYN2B, PTCD3, MPEG1, DTX4, MIR676, AWAT2, OTUD6A, FAM111A, DGAT2L6, DACH2, MIR3162, LYG2, FAM111B, IMMT, EDA2R, KRT2, FAF2, RNF44, KRT72, SPECC1L,
DHX35, VWA3B, GUSBP11, AQP11, CLNS1A, REG1CP, REG3A, ZNF711, MS4A6A, SIMC1, KBTBD3, AASDHPPT, SENCR, NRXN2, SMYD1, FABP1, MIR4780, KIAA1549L, KRCC1, DDT, FLI1, KCNJ1, LINC00592, KCNJ5-AS1, TP53AIP1,
ROBO3, ROBO4, CES5AP1, SLC15A3, CD5, TMEM109, VPS37C, CD6, PRPF19, TMEM132A, KCNJ5, ZP1, CCDC86, PTGDR2, EPM2A, FBXO30, EIF5B, LOC100507557, TRABD2A, SHPRH, FUNDC2P2, LYG1, SUCLG1, RPUSD4, DNAH6,
LRRC14B, GSEC, ESAM, VSIG2, MSANTD2, DDTL, SIRAL1, SRPRA, CCDC127, FOXRED1, TIRAP, DCPS, ZNF740, PLEKHG4B, ARHGAP32, STARD8, ARHGAP40, ST3GAL5, ADIG, OR6Q1, TMEM218, HEPN1, HEPACAM, ESPL1, CCDC15,
SF1, PYGM, NRGN, KRT86, MS4A4A, SPINK1, SDHAF2, CRTAM, MTMR8, SYT7, LRRC10B, MIR4488, IGLL5, SAXO4, RPLP0P2, SDHA, KRT7, OSBP, USP35, AAMDC, PATL1, PDCD6, AR, KRT74, KRT71,
KRT82, TGOLN2, GLYATL1, REEP1, KRT75, KRT3, KRT1, CDHR2, KRT4, KRT77, RAB32, SNCB, MIR4281, VWCE, KRT79, KRT78, AHNAK, EIF4E1B, SLC61A1, IGLL1, POF1B, HNRNPUL2, ZDHHC8BP, TSPAN17, RSF1,
CDKN1B, KRT81, UBE2DNL, MYG1, PFDN5, OR9I1, KIRREL3-AS2, EMILIN3, LPIN3, OR9Q2, MSANTD4, MACROD1, PLCG1, REV1, TMSB10, ARHGEF9, NAA40, HEPH, ZC4H2, SCGB1A1, SNX19, AHRR, SLC9A3-OT1, MIR4456, EXOC3-AS1,
EXOC3, SLC9A3, CSAD, ITGB7, SC5D, BTBD18, SPINK9, SELENOH, MIR650, B4GALT7, PKNOX2, FGFR4, CENPQ, CNTNAP5, EIF3M, WT1-AS, ZNF346, HK3, KRT76, KIAA1755, OPHN1, OR9Q1, RPRD1B, C5orf46, SCGB3A2,
BPI, DOCK2, LOC100507387, GSTT2B, MXD3, PRELID1, RAB24, OR5B17, HNRNPUL2-BSCL2, LOC643201, NSD1, EDA, THRSP, ALG8, NDUFC2-KCTD14, NDUFC2, KCTD14, KCTD21, KRT6B, KRT6A, KRT5, OR5B3, OR5B2, OR5B12, OR5B21,
PGA5, NFRKB, TMEM45B, GPRIN1, ST3GAL4, ANAPC1P1, ALPP, OR10W1, RARG, OR1S1, OR1S2, OR10Q1, TTC9C, MIR613, KRT8, KRT18, SGCD, GPR19, HIPK3, SCGB2A2, APOOL, GLYATL2, AAAS, MIR3167, KIRREL3-AS3,
GLYAT, ADAT2, CNTF, POLR1A, ZFP91, ZFP91-CNTF, TGM2, LBP, MIR223, ADAMTS15, GAB2, PFN3, F12, GRK6, SLC34A1, PRR7-AS1, PRR7, RGS14, LMAN2, HLA-A, IGSF9B, MIR4697, APLP2, SPINK14, SPINK6,
SPINK7, INTS4, LOC284950, ATOH8, ST14, LOC100128176, USP18, KCMF1, UIMC1, WT1, DAGLA, MYRF-AS1, SLC37A2, KRT84, SLC35F2, TOP1, UNC5A, IGFBP6, JAKMIP2, MYRF, UST, ELMOD3, CAPG, RETSAT, CITED2,
LOC645434, MIR4457, CLPTM1L, MIR3668, IGBP1, SP7, MED19, KRT6C, TMX2, RCN1, ZDHHC5, LOC153910, CTNND1, LPXN, HIVEP2, TCF7L1, PRDM10-DT, FAM153B, RAB3IL1, MEN1, MAP4K2, PEX3, FUCA2, ADAMTS8, GNLY,
ZBTB44, SATL1, SPINK13, STK32A, DBN1, SH2D6, FAM193B, TMED9, PDLIM7, DDX41, DOK3, LOC100132735, DUSP16, GRIA4, CARD18, VAMP8, HCCS, AMELX, KATNBL1P6, LOC285740, COX8A, SFTPB, CASP4, ADGB, FADS2,
MIR1908, CASP1, CARD16, DPYSL3, CARD17P, PAX6, JAKMIP2-AS1, SNORA71C, SNORA71B, SNORA71A, SNORA71E, SNORA60, SNHG17, SNHG11, SNORA71D, PRDM10, UPRT, TMEM258, FEN1, MIR611, IGLL3P, FADS1, FTH1, BEST1, R3HDML,
VTA1, SOAT2, KRT83, VAMP5, TMEM150A, C2orf68, RNF181, USP39, CHD6, TXLNB, VSIG4, ADGRG6, FADS3, TRIP13, RALGAPB, FBXW4P1, DDX47, MIR614, APOLD1, GPRC5D, LOC100506314, HTR7P1, DRICH1, CREBL2, FBXO38,
PPP2R2B-IT1, SPATA19, NMBR, POM121L8P, MIR4278, MAT2A, LOC100630918, GGCX, B3GAT1, GRM1, B3GAT1-DT, PAX6-AS1, LOC283335, CASP12, CTNNA2, CASP5, SRD5A1, TENT4A, LOC100128239, THYN1, ACAD8, JAM3, LINC01277, NCAPD3, STX11,
LINC01260, TMX2-CTNND1, PPP1R2B, STXBP5, KIRREL3, SPINK5, CDC42BPG, MIR4465, ADA, PKIG, LINC01020, FGD4, ICE1, CEP72, IL17B, LINC01559, GRPEL2, PCYOX1L, YARS2, MIR3646, HTR4, RPL13AP20, H3-5, HEBP1, MIR874,
LINC01018, SF3B5, BRD9, LOC100506688, FAM234B, GSG1, ADRB2, NKD2, HYMAI, PLAGL1, LTV1, MIR4635, ZC2HC1B, STXBP5-AS1, TTPAL, SERINC3, UBE2QL1, TNS2, NSUN2, VPS26B, TIMD4, ZHX3, HNF4A, HNRNPAB, PHYKPL,
ASRGL1, LINC02145, CEP57, MTMR2, DDI1, DNM1L, HAVCR1, HAVCR2, ZNF354A, MED10, SAMD5, PHACTR2, AFAP1L1, GMCL2, PKP2, MYOT, SLC25A1, EIF4B, NPY6RP, HNRNPA0, LINC01278, LINC01203, KLHL3, FAM76B, RESF1,
ADGRB3, POU4F3, GPRC5A, SLC6A19, GPR151, NIPAL4, CLTCL1, SH3TC2, LSM11, VPREB1, THG1L, SOX30, GRXCR2, GLB1L3, MSN, SLC6A18, LRRTM4, OTUB1, MIR1260B, JRKL, CCDC82, MRPL40, CLK4, IRX2-DT, CFAP90,
IRX2, FASTKD3, RAB36, CRYBB2P1, BCR, MIR192, MIR194-2, PLAC8L1, PPP2R2B, WNT8A, FAM53C, GFRA3, FAM13B, CDC25C, PKD2L2, EGFL6, GEMIN8, KRT85, ETFBKMT, AMN1, MTRR, C22orf39, UFD1, AACSP1, ADAMTS16,
PCDHB13, PCDHB12, PCDHB11, ZFP2, ABLIM3, GARIN3, MED7, PCDHB3, PCDHB2, ITK, CYFIP2, FNDC9, PCDHB1, TMTC1, ZNF454, REEP2, TSSK2, ESS2, ATXN3L, BICD1, GSC2, GRM6, ZNF879, ZNF354C, ARL2,
MIR548F3, TCERG1, PRELID2, TAS2R1, IRX1, IZUMO1R, SH3RF2, MSL3, SLC36A1

Low copy number (1055):
NCBP2AS2 HFE MIR4523 SERPINB10 GLB1 JPH1 TFAM NPTX1 NCBP2 SYDE2 PIGZ TELO2 MAGEF1 FLJ46066 MAGEH1 PAGE5 PAGE2 PAGE3 VCF2 MIR4536-1 USP51 TTC9 DVL3 CAMK2N2 ABCF3
PSMD2 SNORD66 ABCC5-AS1 EIF4G1 HTR3D EIF2B5 CHRD THPO CLCN2 FAM131A POLR2H HTR3E PARL MCCC1 B3GNT5 LAMP3 SNHG33 ATP11B DCUN1D1 GHSR LINC01014 FBXO45 PIGX SENP5 CEP19
WDR53 NRROS SMCO1 RNF168 UBXN7 TM4SF19 DYNLT2B TM4SF19-DYNLT2B PCYT1A CLCA3P TNK2 EPHB3 ANKRD18DP LMLN DRC9 RPL35A PPP1R2 PLAAT1 ATP13A5 MGC2889 OPA1 OPA1-AS1 PCDHA2 PCDHA3 PCDHA1
PCDHA6 PCDHA7 PCDHA4 PCDHA5 PCDHA9 PCDHA8 ZMAT3 ABCC5 C3orf70 EHHADH EHHADH-AS1 SOX2 TNFSF10 NCEH1 ECT2 TAOK1 WDR13 USP9X NYX ZNF674-AS1 ALAS2 MPC1L MIR221 ZNF674 TBC1D25
PAGE2B RP2 FNDC3B RBM3 MED14 FOXR2 MIR222 ATP6AP2 CXorf38 DDX3X GPR34 LOC100132831 RTP4 RPL39L SST RTP2 LOC100131635 SNORA81 SNORA4 TBCCD1 SNORA63 LOC253573 AHSG CRYGS FETUB
ADIPOQ MIR1248 ADIPOQ-AS1 SNORD2 RFC4 EIF4A2 HRG ALG3 VWA5B2 MIR1224 MAP6D1 HTR3C TPRG1-AS2 MIR4789 MCF2L2 TMEM207 TMEM212 GMNC SNAR-I CLDN1 MIR944 KCNMB2 PYDC2 CCDC50 RTP1
MASP1 MIR570 MRPL47 NDUFB5 USP13 KCNMB3 MFN1 GNB4 ZNF639 UTS2B TTC14 DNAJC19 SLC51A TAB3 TFRC FYTTD1 LOC220729 MIR4797 DLG1-AS1 BDH1 MIR922 FAM138A PAK2 FTHL17 CHST7
GAGE12C SYP GAGE1 GAGE5 GAGE4 GAGE6 RIBC1 WNK3 TSR2 MIRLET7F2 GPKOW GAGE13 GAGE8 CCDC22 GNL3L WDR45 GLOD5 MIR98 FAM47C FAM120C FOXP3 PPP1R3F MTRNR2L10 HSD17B10 GAGE7
PFKFB1 WAS SNORA11 ITIH6 MAGED2 SMC1A GAGE12H GAGE12I GAGE12J GAGE12B GAGE12D GAGE12E GAGE12F GAGE12G PLP2 CACNA1F PQBP1 HUWE1 SUV39H1 PRICKLE3 GAGE2D TRO FGD1 TIMM17B ERAS
PPP1R2C GAGE2E GAGE2A GAGE2B GAGE2C RRAGB GPR82 PIM2 SLC35A2 PCSK1N GATA1 MAGIX BCL6 TRA2B NMRAL2P ECE2 AP2M1 KLHL24 LPP-AS2 FLJ42393 CDK5 SLC4A2 FKBP1A SDCBP2-AS1 FKBP1A-SDCBP2
SDCBP2 NSFL1C RAD21L1 SIRPB2 CLDN16 SIRPD TMEM74B OSTN P3H2 DNAJB11 FAM110A TCF15 SRXN1 GFRA4 TGM6 ZNF343 SNORD119 SNRPB MIR1292 NOP56 SNORD86 SNORD57 SNORA51 SNORD110 SNORD56
CPXM1 C20orf141 PCED1A TMEM239 DDRGK1 SLC4A11 FASTKD5 UBOX5-AS1 UBOX5 AVP OXT MRPS26 GNRH2 ACTL6A PEX5L SPATA31C1 CCDC39 WFDC8 FXR1 PLD1 LRCH3 ZDHHC19 DLG1 FAM43A ATP13A3-DT
LSG1 GP5 ATP13A3 LINC00885 RUBCN PDYN HSPA12B LOC100289473 SIRPG ACOT13 TDP2 H2AC2P C6orf62 H2AC4 SLC17A4 SLC17A1 KNG1 RPS13 H3C2 SLC17A2 H4C2 SLC17A3 TRIM38 H1-1 H4C1
H3C1 DPPA2P3 LOC647323 HES1 LINC00887 MGME1 OVOL2 SNORD17 SNX5 SIPA1L3 SOX2-OT MELTF MELTF-AS1 XAGE3 MIR502 TSPYL2 DYNLT3 CFAP47 XK PAGE4 PRAF2 MIR188 SPANXN5 HDAC6 CYBB
FAM47B MIR501 SSX7 SSX8P GPR173 MIR532 XAGE5 MIR362 MID1IP1 H2AP USP27X-DT NUDT11 MAGED1 APEX2 CCNB3 USP27X MAGEB16 GSPT2 TFE3 SLC9A7 CCDC120 GRIPAP1 KCND1 MIR500A MIR500B
MIR660 BMP15 OTUD5 KRABD4 GRM7 SENP2 IGF2BP2-AS1 IGF2BP2 ZKSCAN4 ZSCAN26 NKAPL ZSCAN9 TOB2P1 ABT1 ZNF322 ZSCAN31 SNPH MB21D2 PSMF1 H3C8 H2BC10 H4C7 H4C6 H3C7 H2BC9
SCAND3 GPX5 ZSCAN12 ZSCAN23 TPRG1 VN1R10P POM121L2 ACAP2 PRSS16 H4C9 LOC100270746 H2BC11 H2BC12 H2AC12 H2AC11 MIR3143 CSNK2A1 ADAM33 LZTS3 ITPA VPS16 LINC00578 DEFB125 DEFB126 VPS8
C20orf202 TMEM41A ZNF521 SIRPA HMGN4 HCG11 LOC285819 BTN1A1 BTN2A2 BTN3A2 BTN2A3P BTN3A3 GMNN RIPOR2 KIAA0319 H1-2 H2BC1 H2AC1 CMAHP SCGN H4C8 CPN2 BFSP1 DSTN LRRC15
ZKSCAN3 ALDH1A2 MAOB MAOA PAGE1 FUNDC1 DGKK KDM5C NUDT10 AKAP4 PRRG1 NDP YEATS2 ZNF165 ZSCAN12P1 LOC285768 NRSN2 ZKSCAN8 OR2B6 ZSCAN16 PGBD1 TRIB3 H3C12 H2BC17 OR2B2
H2AC17 RBCK1 KLHL6 DEFB129 DEFB128 DEFB132 ZCCHC3 C20orf96 GPX6 SLC52A3 MUC20 DNAAF9 CADPS ATRN TGM3 SIGLEC1 IDH3B EBF4 APOD H2BC18 MCC TBC1D20 LINC01012 LOC100507391 PCSK2
STK35 BTN3A1 BANF2 RRBP1 SPATA16 OTC IQSEC2 RPGR TMEM47 DGKG SOX12 H1-5 H2AC16 H4C13 H3C11 H3C10 LOC100131289 H2BC13 H2BC14 H2AC13 H2AC14 H4C11 H4C12 H2BC15 H2AC15
H1-6 H4C3 H1-3 SCRT2 PTPRA HNRNPH1 ZNF391 ZNF204P ZNF184 ETV5 LINC01281 MIR548F5 CASK DIPK2B TSPAN7 SCN9A ANK1 H3C6 TMC2 TMEM44-AS1 TBL1XR1 LINC00240 H2BC4 H2AC6 DUSP21
LANCL3 FAM47A H2BC8 H2AC8 PIK3CA FGFR1 ANGPT4 H4C4 H2BC6 ATP13A4 TMEM44 OBI1-AS1 NAALADL2-AS3 DEFB127 H4C5 H3C4 H2BC7 H2AC7 RSPO4 GAS7 H1-4 XXYLT1 H2BC5 MAP3K13 DAB1
BTN2A1 H3C3 H2BC3 KLHL12 ADIPOR1 RABIF TMEM183A CYB5R1 PCAT6 MGAT4EP ADORA1 SNORA77 LAX1 LINC00260 CHIT1 CHI3L1 BTG2 BTG2-DT PRELP ZC3H11A OPTC ZBED6 FMOD PHF8 EFHC2
IL1RAP ZNF281 SNRPE KDM5B LINC00628 ASCL5 CFHR2 PUM2 DDX59 UBE2T PTPRVP LGR6 LOC148709 MYOG ATP2B4 BCOR MDM4 TENM1 KISS1 GOLT1A ETNK2 REN SOX13 LINC00303 CCNQP1
ZBTB41 ASPM PIK3C2B TMEM9 GPR25 INAVA CACNA1S KIF21B PKP1 IGFN1 LAD1 LHX9 C1orf53 MIR181B1 MIR181A1 TMEM81 RBBP5 TMCC2 LIPH KIF14 CAMSAP2 PHLDA3 CLCN5 RNASET2 SLC45A3
LINC00862 NUCKS1 LEMD1-AS1 ELK4 SLC60A1 CDK18 LOC284578 NUAK2 RPS10P7 MIR5191 LOC284581 RAB29 SLC41A1 F13B NEDD1 TNNT2 DSTYK TNNI1 PTPRC ATP6V1G3 CNTN2 PPP1R12B EGFEM1P MYBPH MIR135B
LRRN2 KLHDC8A PPFIA4 SHISA4 SLC26A9 PM20D1 NCOR1P1 GSTM4 NR5A2 LOC100134868 MIR663A MIR663AHG HTR1F TIMM17A LEMD1 MUC4 IPO9 MIR1231 RUMY1 ZNF654 C3orf38 FAM182B CRB1 CFHR5 MIR4735
AVPR1B CGGBP1 NEK7 LOC388692 EFL1P1 EYA1 RGS18 CTF1 FBXL19-AS1 BCL7C MIR762 HSD3B7 STX1B MIR4519 ORAI3 FBXL19 SETD1A STX4 LMOD1 IL24 FCAMR FCMR PIGR SRGAP2 LINC00317
NAV1 CFH LINC00308 DENND1B FAM182A NRBP2 PUF60 CCDC166 LINC02878 MIR4664 SACK1H ZNF707 MAPK15 BCL2 CLUHP3 ZNF646 ZNF668 DYRK3 PFKFB2 YOD1 RASSF5 CD55 C4BPA C4BPB IL10
IKBKE MIR937 SCRIB SHARPIN MAF1 CYC1 WDR97 GPAA1 PPP1R15B EPPK1 MIR661 C1orf116 KCNT2 AHSP YBX3P1 ZNF843 COX6A2 PRSS53 VKORC1 PYDC1 IL20 HGH1 RHEX LPP EXOSC4
GRINA PARP10 SPATC1 OPLAH IQANK1 LINC00320 MIR181A1HG MIR205HG MIR205 MROH1 NFASC PLEC SCX HSF1 BOP1 SLC52A2 CATSPERQ FBXL6 SCRT1 DGAT1 MIR939 MIR1234 TRAF3IP3 C1orf74 HSD11B1
G0S2 ARMC5 ITGAD TGFB1I1 SLC5A2 ITGAX BCKDK RGS21 PYCARD TRIM72 ZNF629 IRF6 LYPD2 SLURP1 THEM6 SDHAP2 CYP11B1 MAPKAPK2 CR2 LY6E IL19 CYP11B2 LY6S-AS1 LY6E-DT ZNF34
LY6H ZNF696 MAFA ZFP41 GLI4 ZNF251 SYT2 CPSF1 SMIM2-IT1 CSRP1 PPP1R16A GPT ADCK5 RGS13 ACOT1 FOXH1 KIFC2 LRRC24 LRRC14 C8orf82 RECQL4 SLC33A2 RGS1 CYP4F30P ITGAM
RUSF1 FUS PRSS8 PRSS36 KAT8 LINC00330 TSC22D1-AS1 LOC730183 SNORA30 FBRS SRCAP LOC100862671 CD34 ARC GML PSCA LOC100288181 LY6K RPL8 ZNF517 TOP1MT MIR4260 GSDMD NAPRT MROH6
MIR664A SNORA36B MIR215 MIR194-1 IARS2 SERTAD4-AS1 SERTAD4 LINC00467 BATF3 LYPLAL1 NEK2 SLC39A4 ZNF267 NENF NRAD1 PDGFRA VPS28 TMEM70 ELOC RGS2 ZNF764 DCTPP1 ZNF771 CFC1 ADGRB1
PACC1 SNORA16B PPP2R5A KRABD5 UTP25 GRIA3 PHKG2 RNF40 CFAP119 MIR29C MIR29B2 LOC148696 MAMDC2 RHPN1 RHPN1-AS1 BPNT1 SLC30A10 MIR3122 DTL RD3 TRAF5 SERP2 TSC22D1 LINC00210 CWF19L2
STAU2-AS1 GARIN4 ATF3 RPL7 LOC100130301 RDH10 TGFB2-AS1 RRP15 NIBAN1 TIGD5 SLC30A1 LACC1 UBE2W LY96 GPR20 ZNF785 ZNF688 ZNF689 TBC1D10B SEPTIN1 MYL11 SEPHS2 MIR4518 ZNF48 ZNF747
CAMK1G RCOR3 ZNF16 SHROOM4 PRR14 LINC01300 EPRS1 FLVCR1-DT CCDC122 NSL1 TATDN3 LYPLAL1-AS1 EEF1D GLRX2 LOC613037 PYCR3 GOLGA6L9 GDPD3 MAPK3 RPS17 SRPX INTS7 RPS6KC1 CD2BP2 ZNF768
ANGEL2 VASH2 ITGAL ARHGAP39 FLVCR1 TMED10P1 ZNF252P-AS1 ZNF252P DENND3 PLXNA2 TONSL MIR1278 TERF1 CNTNAP2 KCTD3 LINC00538 PROX1 TGFB2 RO60 KCNK9 CORO1A YPEL3 LPGAT1 C21orf91-OT1 LINC03147
KHDRBS3 TLCD3B FIMP1 ALDOA TBX6 PPP4C ZNF7 ZNF250 SLC45A4 JRK CD46 PLEKHA6 LINC00051 HCG4B SYT14 UCHL5 C2orf72 CD19 NFATC2IP MIR4517 RABEP2 SPNS1 LAT SH2B1 LOC100289092
ATP2A1 C21orf91 C8orf33 CDIPTOSP CDIPT PAGR1 MVP C16orf54 KIF22 MAZ PRRT2 ZG16 SEZ6L2 ASPHD1 KCTD13 TMEM219 COMMD5 CHRAC1 ZFTRAF1 CTSE DONSON SON SBSPON RNU5F-1 LOC390705
BCAS1 PTP4A3 SMG1P5 ZC3H3 RRN3P2
